Organism: Macaca mulatta
Source: Gene Ontology annotations
Aspect: biological process
Evidence codes: IEA electronic annotation

Genes annotated directly (1):
- TERF2IP (TERF2 interacting protein): involved in, IEA

Further genes annotated to more specific terms (1):
TERF2

GO term: negative regulation of DNA recombination at telomere
Any process that stops, prevents, or reduces the frequency, rate or extent of genetic recombination within the telomere.
Identifier: GO:0048239
Synonyms: down regulation of telomeric recombination at telomere; down-regulation of telomeric recombination at telomere; downregulation of telomeric recombination at telomere; negative regulation of telomeric recombination at telomere; suppression of telomeric recombination at telomere
Parent terms: is a negative regulation of DNA recombination; is a regulation of DNA recombination at telomere
Child terms with annotated genes: negative regulation of telomere maintenance via recombination (1)
